neurodevelopmental disorder with early-onset seizures, facial dysmorphism, and behavioral abnormalities
Homo sapiens, Alliance of Genome Resources disease annotations

An autosomal dominant intellectual developmental disorder characterized by mildly to severely impaired intellectual development, febrile seizures or epilepsy, facial dysmorphism, and behavioral abnormalities that has material basis in heterozygous mutation in the KLHL20 gene on chromosome 1q25.

Identifier: DOID:0070713
Synonyms: NEDSZFB
Parent terms: is a autosomal dominant intellectual developmental disorder
Evidence codes: IAGP association of genotype and phenotype

Associated genes (1):
- KLHL20 (kelch like family member 20): implicated, IAGP
